microRNA set: inner ear morphogenesis
Species: Homo sapiens
Database: miEAA, miRPathDB GO Biological process mature

microRNAs (5):
hsa-miR-140-5p hsa-miR-199a-5p hsa-miR-451a hsa-miR-487b-3p hsa-miR-7154-5p
